GO term: positive regulation of cardiolipin metabolic process
Species: Canis lupus familiaris
Database: Gene Ontology annotations
Description: Any process that activates or increases the frequency, rate or extent of cardiolipin metabolic process.
Identifier: GO:1900210
Synonyms: activation of cardiolipin metabolism; positive regulation of cardiolipin metabolism; up regulation of cardiolipin metabolic process; up regulation of cardiolipin metabolism; up-regulation of cardiolipin metabolic process; up-regulation of cardiolipin metabolism
Parent terms: is a regulation of cardiolipin metabolic process; is a positive regulation of phospholipid metabolic process
Regulates: positively regulates cardiolipin metabolic process
Aspect: biological process
Evidence codes: IEA electronic annotation

Genes annotated directly (1):
- SPATA18 (spermatogenesis associated 18): involved in, IEA
